lymphocyte chemotaxis across high endothelial venule (GO:0002518)
Mus musculus, miEAA, GO Annotations indirect mature

microRNAs (3):
- mmu-miR-186-5p
- mmu-miR-202-3p
- mmu-miR-122-5p
